Transcription factor: ETV3 (ETS variant transcription factor 3)
Species: Homo sapiens
Database: ChEA3 tissue library, skin
Content: genes co-expressed with the factor in samples of this tissue

Co-expressed genes (300):
BCL11B, TET3, HIPK1, GRHL2, MPP7, PDCD4, AADACL2, RMND5A, FBXW7, TPRG1, ID4, GATM, CLEC2A, KLF5, NAB1, FAM135A, PLEKHF2, ZNF273, P2RY1, NEBL, MAF, CLDN8, CD1A, GRIP1, CPEB2,
PLEKHA1, CLINT1, AXIN2, DLG2, TANC1, NMNAT3, LRRC1, PPP4R3A, OTUD7A, OTUD1, PCMTD1, MAP3K1, GAN, SIAH1, BTC, VPS36, AFTPH, KRT77, AC025335.1, RNF149, AFF1, HAL, KMT2E, RAB14, ARHGEF35,
NIPAL1, CD9, SH3BP2, MAFB, CLCN3, NPY1R, CD1E, TNFRSF19, KIF21A, ARAP2, YTHDC1, SLC28A3, CLPX, ITM2B, FEM1B, GCH1, ENDOU, PHYHIPL, XK, TMPRSS11GP, PPP1R14C, LRATD1, EGLN1, CPEB3, BPIFC,
GPBP1L1, RAB6A, H3-3A, EGR3, PERP, FGFR2, SLC19A2, MKRN1, NAP1L2, DOCK9, RP11-569G9.7, P2RY14, BCL11A, CTNNBIP1, EPPK1, PPP1R2, RAB3D, NECTIN4, ANKRD46, RORA, MAP4K5, CH507-9B2.9, ABLIM1, GLTP, PCF11,
HOMER2, TUFT1, FOXQ1, PANK1, MAL2, IL33, ANO1, TFAP2C, RP11-35D5.4, ITPRID2, CCDC152, UBE4B, SLC15A1, BRWD3, RETREG1, SLC22A5, BCL6, PPM1L, KLRF2, MBTD1, TSPAN13, C11orf71, YPEL2, GIPC2, ZBTB43,
STK24, SLC49A4, LSM14A, PROM2, POLR2M, TIAM1, NFIB, HLF, PIK3C2B, LRIT2, CLEC5A, DSG1, CA13, RERGL, GATA3, SH3RF2, REEP1, ZC2HC1A, HECA, LCE5A, SLC22A3, RTN1, TRA2A, NDFIP2, H3-3B,
ARL5A, AQP3, SERPINB13, PCDHB4, MRFAP1L1, LDLRAD3, TMEM168, NPTN, PLA2G4D, SHTN1, KLF8, SPRY1, BMP7, HOOK3, MPZL3, GNAI1, HYCC2, ZBTB18, GALNT1, KIF13A, PREPL, ZC3H11A, GLCCI1, RAB1A, LGALSL,
ANGPTL5, CDC37L1, N4BP2L1, DLG5, KLF11, SH3D19, DAPL1, ZNRF2, PARD6G, YTHDC2, RP11-452N17.1, BTBD16, LONRF1, L3MBTL4, RAB11A, IQANK1, NCCRP1, HOPX, OARD1, PPM1B, NMU, USP6, RAB10, KDM2B, ZNF711,
TRIT1, GJA1, CCDC6, SRSF2, C5orf46, YTHDF2, MREG, ZRANB2, TNFRSF13C, WNT16, AUTS2, RIOX2, CCL14, NPNT, CNTNAP3B, WIF1, SPAG16, DAAM1, ELOVL7, LRRC8B, CDC42SE2, OR7E28P, HOOK1, TUSC1, CDX4,
CLIP1, ZFAND6, CYP4X1, ATAD2B, EPS15, CLDND1, TTC22, ZBTB6, ABI1, TULP4, RALA, CCL15-CCL14, ANKRD62P1, CNOT6, KLF3, FOSL2, SPOPL, MYB, PDZD2, GCA, ITM2A, TFAP2A, TMEM65, MEAF6, ELMOD1,
PRRC1, AP1AR, CSTA, DYNC1LI2, ALG13, MFSD6, SMIM13, REST, UNC5CL, SULT1E1, HIPK3, MYO6, RAB11FIP1, IL20RA, CTD-2287O16.1, RNF144B, FAM13C, PTGER3, ATP7A, ARGLU1, PCYT1A, MAT2B, YTHDF1, SRRM1, IPMK,
IL22RA2, TAF1, NCOA2, NHLH2, XG, CUL4A, ACADL, TIFA, MTHFD2L, ADTRP, PARD6B, IKZF5, MMD, CHPT1, SMNDC1, LRIG2, PTGDR, TMEM9B, RAPGEF4, FBXO3, PRRG4, DNAJB6, AC005351.1, KL, MBNL2
